site of double-strand break
Dictyostelium discoideum, Gene Ontology annotations

A region of a chromosome at which a DNA double-strand break has occurred. DNA damage signaling and repair proteins accumulate at the lesion to respond to the damage and repair the DNA to form a continuous DNA helix.

Identifier: GO:0035861
Synonyms: site of DSB
Parent terms: is a site of DNA damage
Aspect: cellular component
Evidence codes: IBA biological aspect of ancestor

Genes annotated directly: is active in, IBA (12):
- DDB_G0269406 (hypothetical protein)
- DDB_G0283495 (hypothetical protein)
- DDB_G0283749 (hypothetical protein)
- DDB_G0286539 (hypothetical protein)
- DDB_G0287069 (hypothetical protein)
- DDB_G0289547 (RNA recognition motif-containing protein RRM)
- DDB_G0293866 (hypothetical protein)
- hus1 (checkpoint clamp complex protein)
- mre11 (3'-5' exonuclease)
- rad17 (hypothetical protein)
- repE (UV-damaged DNA binding protein1)
- smc6 (AAA ATPase domain-containing protein)
